Organism: Homo sapiens
Source: KEA3, BioGRID 2021 library
Content: binding partners from BioGRID

Interacting proteins (38):
- PTMA (prothymosin alpha)
- CDK14 (cyclin dependent kinase 14)
- PRKACG (protein kinase cAMP-activated catalytic subunit gamma)
- FEM1A (fem-1 homolog A)
- APP (amyloid beta precursor protein)
- DPY30 (dpy-30 histone methyltransferase complex regulatory subunit)
- YWHAQ (tyrosine 3-monooxygenase/tryptophan 5-monooxygenase activation protein theta)
- C12orf43 (chromosome 12 open reading frame 43)
- TUBGCP3 (tubulin gamma complex component 3)
- MANSC1 (MANSC domain containing 1)
- PFDN2 (prefoldin subunit 2)
- DHPS (deoxyhypusine synthase)
- MMS19 (MMS19 cytosolic iron-sulfur assembly component)
- PPP2R5E (protein phosphatase 2 regulatory subunit B'epsilon)
- PPP2R3A (protein phosphatase 2 regulatory subunit B''alpha)
- CDK1 (cyclin dependent kinase 1)
- XPO1 (exportin 1)
- EPHA2 (EPH receptor A2)
- PPP2CB (protein phosphatase 2 catalytic subunit beta)
- CDKN2B (cyclin dependent kinase inhibitor 2B)
- BICDL2 (BICD family like cargo adaptor 2)
- EGLN3 (egl-9 family hypoxia inducible factor 3)
- HDGFL3 (HDGF like 3)
- NOP10 (NOP10 ribonucleoprotein)
- TDRD7 (tudor domain containing 7)
- YWHAB (tyrosine 3-monooxygenase/tryptophan 5-monooxygenase activation protein beta)
- TRIM25 (tripartite motif containing 25)
- YWHAG (tyrosine 3-monooxygenase/tryptophan 5-monooxygenase activation protein gamma)
- GAPDH (glyceraldehyde-3-phosphate dehydrogenase)
- DCAF7 (DDB1 and CUL4 associated factor 7)
- SUGP1 (SURP and G-patch domain containing 1)
- PPP2R2A (protein phosphatase 2 regulatory subunit Balpha)
- BAG3 (BAG cochaperone 3)
- UNC45A (unc-45 myosin chaperone A)
- LARP7 (La ribonucleoprotein 7, transcriptional regulator)
- UBC (ubiquitin C)
- CDK16 (cyclin dependent kinase 16)
- HEXIM1 (HEXIM P-TEFb complex subunit 1)

Kinase: CDK17 (cyclin dependent kinase 17)
